Organism: Homo sapiens
Source: DSigDB
Evidence: approved drug, ChEMBL activity

Targets (4):
- CYP1A2 (cytochrome P450 family 1 subfamily A member 2)
- CYP2C9 (cytochrome P450 family 2 subfamily C member 9)
- CYP2D6 (cytochrome P450 family 2 subfamily D member 6 (gene/pseudogene))
- CYP3A4 (cytochrome P450 family 3 subfamily A member 4)

Compound: dapsone
